Organism: Drosophila melanogaster
Source: Alliance of Genome Resources disease annotations
Evidence codes: IEA electronic annotation

Associated genes (4):
- Mdr50 (Multi drug resistance 50): implicated via orthology, IEA based on ABCB4 (Hsa)
- Mdr65 (Multi drug resistance 65): implicated via orthology, IEA based on ABCB4 (Hsa)
- Mdr49 (Multi drug resistance 49): implicated via orthology, IEA based on ABCB4 (Hsa)
- CG10226 (uncharacterized protein): implicated via orthology, IEA based on ABCB4 (Hsa)

Disease: intrahepatic cholestasis of pregnancy 3
An intrahepatic cholestasis of pregnancy characterized by autosomal dominant inheritance that has material basis in mutation in the ABCB4 gene on chromosome 7q21.
Identifier: DOID:0070229
Synonyms: ICP3; pregnancy related cholestasis 3
Parent terms: is a autosomal dominant disease; is a intrahepatic cholestasis of pregnancy
